Limbic encephalitis
Homo sapiens, Enrichr library Rare Diseases GeneRIF ARCHS4 Predictions

Set type: genes associated with a disease
Resource: https://www.ncbi.nlm.nih.gov/gene/about-generif

Genes (200):
ADAM11, ADCY1, ADGRB2, AGAP2, AKAP6, ANK2, ANKS1B, APBA1, APBA2, APBB1, APC2, APLP1, ARHGEF9, ARNT2, ARPP21, ATCAY, ATP1A3, ATP2B2, ATP2B3, ATP6V0A1, ATP9A, B3GAT1, BRSK1, BSN, C14orf132,
CACNG7, CADM2, CADM3, CALM1, CAMK2A, CAMK2B, CAMKK2, CAMKV, CDK5R1, CDK5R2, CELF3, CEND1, CHD5, CHL1, CHN1, CLASP2, CLIP3, CLVS2, CPLX2, CREG2, CRMP1, CSRNP3, CTNNA2, CTNND2, DCLK1,
DIRAS2, DLG2, DLG4, DLGAP1, DLGAP3, DNAJC6, DNM1, DNM3, DOCK3, ELAVL3, ENC1, ENO2, FAIM2, FAM131B, FEZ1, FRRS1L, FXYD6, GABBR1, GALNT17, GAP43, GAS7, GDI1, GNAO1, GNG2, GNG3,
GRIN1, GRIN2A, HPCAL4, IDS, INA, JPH3, JPH4, KALRN, KCNA2, KCNC1, KCNC2, KCNJ9, KCNQ2, KIAA0513, KIF1A, KIF1B, KIF21B, KIF3C, KIF5A, KIF5C, KLC1, LMTK3, LSAMP, MAP1A, MAP2,
MAPK8IP1, MAPK8IP2, MAPT, MAST1, MLLT11, MTURN, NACAD, NAPB, NCAM1, NCDN, NCS1, NDFIP1, NDRG4, NFASC, NMNAT2, NPTXR, NREP, NRXN1, NRXN2, NSG2, NYAP1, OLFM1, PACSIN1, PDZD4, PEX5L,
PGM2L1, PHF24, PHYHIP, PIANP, PNMA2, PNMA8A, PNMA8B, PPFIA2, PPP2R2B, PPP2R2C, PREPL, PRRT2, PSD, PTPN5, PTPRD, RAB3A, RAB3C, RAB6B, RIMS3, RP3-403A15.5, RPH3A, RTN1, RTN3, RUFY3, RUNDC3A,
SCAMP5, SCD5, SCN2A, SCN2B, SCN3B, SEPTIN3, SLC12A5, SLC17A7, SLC1A2, SLC22A17, SLC6A1, SLC6A17, SLC8A2, SNAP25, SNAP91, SNN, SPTBN4, SRCIN1, STMN2, STMN3, STMN4, STOX2, STX1B, STXBP1, SULT4A1,
SV2A, SV2B, SYN1, SYN2, SYNGR1, SYP, SYT1, SYT11, TAGLN3, TMEM130, TMEM151B, TMEM59L, TMOD2, TPPP, TTBK1, TTC9B, TUBA1A, TUBB2A, TUBB2B, TUBB3, TUBB4A, UNC13A, VAMP2, VSNL1, ZBTB18
